Organism: Homo sapiens
Source: MSigDB 2026.2.Hs, GO biological process

Members (769):
ZC3H8 MYC AXL NEDD9 LEO1 PITHD1 IHH PIP4K2A BATF2 SIRT1 CLEC1B H4C2 ACTB CD69 MIR486-1 CD81 VSIR TCF7 IL18 IL17D GPR137B H4C14 SMARCD2 NOTCH2 SMARCA4
GP1BB TET2 MEIS1 OSTM1 ARIH2 LYN H4C13 NKX2-5 LMO2 TSC22D1 SCART1 LILRB3 PRELID1 PDE1B RHOA GPR55 NR3C1 HLA-B HCLS1 TESPA1 ARID1B NBEAL2 IL34 PCID2 LMBR1L
SMIM1 IL1A IL6ST H4C9 RRAS FGFR2 DPF2 BRD2 TLR9 TMEM131L ITGA9 OGT ANG THEMIS SELENOW SCIN EPO CRTAM GLUL SH3PXD2A TNFRSF13B RSAD2 MEIS3 INPP5D TCF3
RORA ABCB10 IL11 PRR7 CRACR2A CASP9 GP1BA IREB2 NHEJ1 EPHA2 HBE1 ZNF675 ZBTB16 HIPK2 MALT1 MIXL1 PRKDC HIPK1 MSH2 SLC25A5 MIR21 SOX12 RTKN2 MEOX1 RELB
GLI2 CD80 ZMIZ1 SMARCC1 OSCAR CD2 LILRB2 CTR9 BMI1 MEIS3P1 HBD FANCA SKIC8 STAC2 TIRAP SOD1 FAXDC2 BATF3 MIR30B GLRX5 SRC FLCN BLNK FSTL3 TRIM58
GPR137 ITGA4 HEATR3 FNIP1 ARMC6 TF MED1 UFL1 CD46 IL2RA POU4F2 PRXL2A SMARCA2 PDCD2 TSPO2 MDK MYSM1 GPS2 PF4 EZH2 GPHRA ATP6AP1 SPIB P4HTM SNX10
CARTPT ICOS P2RX5 IL20RB IL18RAP GPHRB IL1B FTH1 EFNA2 PRMT6 OPA1 EIF6 EIF2AK2 EOMES IL20 MMP9 CD79B CLCF1 TAOK3 NFE2L2 SLC25A40 RBM15 RASGRP4 ZBTB7B BAP1
PTK2B OCSTAMP GPR65 H4C16 AHSP TMEM176B PBX1 CR2 CDKN2A ARNT H4C12 LY9 HBZ TOX CLPB JUNB PURB HOXB4 CDC73 MR1 HOXB8 H4C6 HBA2 LAG3 THPO
LGALS9 POU2AF1 KIT MPIG6B ITGB1 SLAMF6 EVI2B CD1D SOX4 MKNK2 TAL1 DHRS2 IKZF1 CTNNBIP1 LCK CD3E CD27 PPARGC1B SYK ATM FOXC1 STAT1 RABL3 RPS19 NPM1
YY1 ARID3C UBASH3B POFUT3 BRD4 VPS33B ITK RIPK3 KAT6B BLVRB CD28 DYRK3 BMP4 TGFBR3 CCL19 NOTCH1 PSMB8 SIGLEC15 IRF4 LBR IL36B BTNL8 IGHE IL33R SMAD7
CDK13 CD86 MAPK14 ASH2L ISG15 IL33 SLAMF1 DMTN PRDM16 GP5 CEBPG PSMB10 SLC1A5 H4C11 ZFPM1 CDIN1 DCAF1 FOXO3 H4C8 TPD52 ADAM10 IKZF3 TMEM190 TREM2 PTPN2
ZBTB35 DDRGK1 NUDT21 NCOA4 CDC42 CD3D INHBA HIF1A PSMA7 ITCH SMC2 ID2 EP300 VPS33A CCR7 IL21 KAT7 PSG9 METTL14 PHF10 PAF1 MECOM KCNK18 ZFP36 APCS
NCOA6 TNFSF18 MIR222 XBP1 SBNO2 IFNG IL7R TMEM176A LDB1 JAG2 ANXA2 PINK1 IRF7 CEBPB HBB MS4A1 DCSTAMP KAT5 ZNF160 SPI1 CLPTM1 PSMB9 HDAC5 IL6R JAG1
MLF1 AICDA ACIN1 HLA-G BRD1 RAG2 SFRP1 KISS1 PLEK2 ZFP36L1 PTCRA IL6 KLF13 MIR223 LTF L3MBTL1 IL17A PRMT1 SBDS PSMB4 FCRL3 PRDM1 SOCS1 ATP5IF1 SMARCE1
LYAR EEIG1 PLCG2 PCK1 ACTL6A KLF1 ASCL2 GFI1B KMT2E TNFAIP6 KDM1A RXRA INHA TM4SF19 CDK6 IL31RA RAB7B VEGFA PTPN22 ATF4 KLF3 IL23R AMBRA1 CHD7 FBN1
STAT5A SLAMF8 ATF2 KISS1R HOXA5 QKI CBFB TNFSF8 KLRC1 IL2RB CEBPE F2RL1 FLNA IGSF23 WDR1 TFE3 BTK TPO TGFB1 NEMP1 TRIB1 FOXP3 SMARCD3 TOP2B BRPF1
HHEX MFAP5 CDKN2B WNT2B PTGER4 ABL1 TLR3 PRKCZ HMGB2 SOX13 TCTA TMEM178A PLA2G3 VNN1 CCN4 PSMA1 STAT3 FOXJ1 TNF ANXA1 PIK3R3 IL2 NCAPH CASP3 PTPRC
IL5 IL1RAP TCF15 JAK2 MLLT3 ZNF16 MEN1 GATA1 ZBTB46 TMSB4X PTPRJ GLI3 HLA-DRB1 CORO1C MAF SPN NFKBID MPL IL7 DLK1 RPS14 CD34 FLVCR1 PIK3R1 PRTN3
NFKBIZ CD3G TBK1 PPARG PIK3CD PSMA5 VPS54 MIR145 ETS1 IL13RA1 SPINK5 ARID1A RUNX2 ZC3H12A KMT2A SH2B3 TNFRSF11A HDAC4 LFNG UCP2 ADAM17 CSF2 BATF HBQ1 CCR1
HBG2 LRRC17 CD4 IL20RA PSMA2 ACVR2A LIF MELK ANKLE1 FBXW7 KLHL25 HES1 FST ZNHIT1 IRF2BP2 CSF1R PSMA4 RC3H2 PDE2A SYVN1 CCR6 IL4I1 TLR2 PIR TPM4
CALCA PSMB1 ADIPOQ IL11RA SLC25A38 AGER CFLAR DOCK11 UBA5 BTNL3 HLA-DRA LEPR BRPF3 RC3H1 RUNX1 TEK IRF1 TNFSF9 IL1R2 FOXP1 RARA PSMB2 TP53 METTL3 TRAF6
TESC PBXIP1 LYL1 PIM1 PSMA3 YJEFN3 PAX5 IL4R CBFA2T3 PDP2 THOC5 IL2RG CDH17 CR1 PARP1 SMARCB1 DUSP10 H4C1 MYB IL27 HSPA1B MEIS2 JAGN1 KITLG RORC
IL12B TMEM98 CASP8 PBRM1 H4C3 LGALS1 CIB1 EPAS1 HBG1 CNOT4 OSM HBA1 TLR4 MXRA7 PPP3CA ACTL6B GATA3 RUNX3 DOCK10 JAK1 AQP8 CD164 HOXA9 FES MT1G
STAT5B BCL6 MIR221 HBM VCAM1 PRKX LRRC8A RAG1 CSF3 RHEX TRAF3IP2 PSMB11 BGLAP PUS7 LEF1 AP3B1 LILRB4 FCGR2B HOXA7 HSCB PHF14 ZNF385A KDR KAT6A HSPA1A
SP7 PIK3R6 RASGRP1 TRPM2 IFNA2 FOXN1 TMEM64 IRF8 RHOH ZNF683 GATA2 IL40 CD79A MFNG IFNL1 ETV6 KIRREL3 H4C4 CFB JAK3 TFRC IL18R1 IL15 ADGRG3 LOXL3
CLEC12A HDAC9 TGFB2 KAT8 WNT5A TGFBR2 SH3RF1 HAX1 MEAF6 ACVR1B ALAS2 MTURN IL10 ZBTB1 ICOSLG LIG4 KAT2A GLO1 SLC4A2 PSMB3 KCNQ1 TNFSF13B CIAPIN1 G6PD TBX21
HMGB1 CD74 SOCS3 CTSL PTN ACE CEBPA MFHAS1 SMARCD1 IFNB1 MIR125B1 GAS6 TUBB1 BRD7 SRP54 LY6D DLL4 RACGAP1 UBD ANKRD54 FARP2 HES5 TNFSF4 IL23A FLT3LG
CAMK4 IGHM XRCC6 MEF2C CCR2 FLT3 ENTPD7 ERFE MYH9 CTLA4 DUSP18 PIK3R2 NOTCH4 PSMA6 NCKAP1L SOCS5 SHH PNP CDK5RAP3 STAT4 CCL3 H4C15 PLEK GPR183 FTL
KLF4 C1QC ARID2 NFIL3 TYROBP CSF1 RPTOR NRROS LAPTM5 ATG7 SETD1A SFRP2 NLRP3 ING5 POU4F1 SMARCC2 ZAP70 CEACAM1 DLL1 PGM3 APP NFATC3 WNT10B H4C5 PRKCA
IL4 YTHDF2 SNRK AIRE MTOR DNAJB9 DHX36 BLOC1S2 RCOR1 JMJD1C IL3 MMP14 SEMA4A BMP2 PRDX3 TNFSF11 ATP7A LEP ACTN1 NFAM1 GAB2 ZBTB7A NKAP MIMS2 GP9
SLC39A7 SART1 FOS ADAM8 LILRB1 N4BP2L2 USP44 SMC4 ZFP36L2 HSPA9 KLF6 RIPK1 IFI16 MAFB CD8A HSF1 IL12RB1 ST3GAL1 FADD

Set: GOBP_HEMOPOIESIS
hemopoiesis
Exact source: GO:0030097
